# negative regulation of myoblast differentiation

Organism: Homo sapiens
Source: Harmonizome dataset GO Biological Process Annotations 2015
Set type: biological process

Any process that stops, prevents, or reduces the frequency, rate or extent of myoblast differentiation. A myoblast is a mononucleate cell type that, by fusion with other myoblasts, gives rise to the myotubes that eventually develop into skeletal muscle fibers. (Gene Ontology, GO_0045662)

Genes (22):
- TGFB1 (transforming growth factor beta 1)
- MBNL3 (muscleblind like splicing regulator 3)
- CMTM5 (CKLF like MARVEL transmembrane domain containing 5)
- ANKRD2 (ankyrin repeat domain 2)
- TNF (tumor necrosis factor)
- SOX9 (SRY-box transcription factor 9)
- NMRK2 (nicotinamide riboside kinase 2)
- MKX (mohawk homeobox)
- GDF3 (growth differentiation factor 3)
- BMP4 (bone morphogenetic protein 4)
- DDIT3 (DNA damage inducible transcript 3)
- IL18 (interleukin 18)
- ID3 (inhibitor of DNA binding 3)
- IL36G (interleukin 36 gamma)
- TBX3 (T-box transcription factor 3)
- CXCL10 (C-X-C motif chemokine ligand 10)
- PRICKLE1 (prickle planar cell polarity protein 1)
- MSTN (myostatin)
- SOX8 (SRY-box transcription factor 8)
- NOTCH1 (notch receptor 1)
- CCL17 (C-C motif chemokine ligand 17)
- CXCL14 (C-X-C motif chemokine ligand 14)

Link: http://amigo.geneontology.org/amigo/term/GO:0045662
